# glycerolipid metabolic pathway

Organism: Homo sapiens
Source: Rat Genome Database Pathway Ontology annotations
Evidence codes: EXP inferred from experiment

Those metabolic reactions involved in the synthesis, utilization and/or degradation of glycerolipids, which are composed of mono-, di-, and tri-substituted glycerols. Triacylglycerol, or triglyceride, is the best known example.

Genes annotated directly: EXP from SMPDB (13):
AKR1B1, GPD1, PLPP1, GLYCTK, GPAM, GK, AGPAT1, LIPC, DGKA, GPD2, PLPP2, LPL, ALDH3A1

Further genes annotated to more specific terms (2):
LEPR, SREBF1

Identifier: PW:0001156
Parent terms: is a lipid metabolic pathway
Child terms with annotated genes: triacylglycerol metabolic pathway (2)
